hypertrophic cardiomyopathy 2
Mus musculus, Rat Genome Database disease ontology annotations

A familial hypertrophic cardiomyopathy that has material basis in heterozygous mutation in the cardiac troponin-T2 gene (TNNT2).

Identifier: DOID:0110308
Synonyms: cardiomyopathy familial hypertrophic 2; CMH2
Parent terms: is a familial hypertrophic cardiomyopathy
Evidence codes: IAGP association of genotype and phenotype; ISO sequence orthology

Genes annotated directly (6):
- Tnnt2 (troponin T2, cardiac): IAGP from MouseDO; ISO from CTD; ISO from OMIM; 1 more
- Ttn (titin): ISO from ClinVar PMID:23861362
- Jph2 (junctophilin 2): ISO from ClinVar
- Ankrd1 (ankyrin repeat domain 1): ISO from ClinVar PMID:19608031
- Myh6 (myosin, heavy polypeptide 6, cardiac muscle, alpha): ISO from ClinVar
- Nebl (nebulette): ISO from ClinVar
